Organism: Mus musculus
Source: miEAA, KEGG mature

microRNAs (135):
- mmu-miR-509-5p
- mmu-miR-3065-5p
- mmu-miR-362-3p
- mmu-miR-376c-3p
- mmu-miR-148a-3p
- mmu-miR-181a-5p
- mmu-miR-34b-5p
- mmu-miR-1192
- mmu-miR-694
- mmu-miR-1931
- mmu-miR-203-3p
- mmu-miR-3473a
- mmu-miR-466d-5p
- mmu-miR-9-5p
- mmu-miR-34a-5p
- mmu-miR-340-5p
- mmu-miR-466a-3p
- mmu-miR-712-5p
- mmu-miR-129-5p
- mmu-miR-3473c
- mmu-miR-1199-5p
- mmu-miR-669f-3p
- mmu-miR-223-3p
- mmu-miR-3097-3p
- mmu-miR-3470a
- mmu-miR-3090-3p
- mmu-miR-329-3p
- mmu-miR-692
- mmu-miR-679-3p
- mmu-miR-1954
- mmu-miR-466f-3p
- mmu-miR-3098-3p
- mmu-miR-346-5p
- mmu-miR-323-3p
- mmu-miR-1896
- mmu-miR-466l-5p
- mmu-miR-466n-5p
- mmu-miR-495-3p
- mmu-miR-7b-5p
- mmu-miR-467f
- mmu-miR-187-3p
- mmu-miR-297b-5p
- mmu-miR-33-5p
- mmu-miR-3086-3p
- mmu-miR-1943-5p
- mmu-miR-133a-3p
- mmu-miR-1955-3p
- mmu-miR-3085-3p
- mmu-miR-207
- mmu-miR-26a-5p
- mmu-miR-148b-3p
- mmu-miR-488-3p
- mmu-miR-466a-5p
- mmu-miR-7a-1-3p
- mmu-miR-717
- mmu-miR-297a-5p
- mmu-miR-669g
- mmu-miR-5121
- mmu-miR-146b-5p
- mmu-miR-145a-5p
- mmu-miR-1912-3p
- mmu-miR-466b-5p
- mmu-miR-466m-5p
- mmu-miR-466d-3p
- mmu-miR-410-3p
- mmu-miR-5125
- mmu-miR-1195
- mmu-miR-24-3p
- mmu-miR-706
- mmu-miR-344e-3p
- mmu-miR-5123
- mmu-miR-1198-5p
- mmu-miR-297b-3p
- mmu-miR-466m-3p
- mmu-miR-383-5p
- mmu-miR-324-3p
- mmu-miR-743b-5p
- mmu-miR-146a-3p
- mmu-miR-149-5p
- mmu-miR-669m-3p
- mmu-miR-683
- mmu-miR-185-5p
- mmu-miR-425-5p
- mmu-miR-219a-5p
- mmu-miR-136-5p
- mmu-miR-466p-5p
- mmu-miR-541-5p
- mmu-miR-3064-5p
- mmu-miR-152-3p
- mmu-miR-466e-5p
- mmu-miR-15a-5p
- mmu-miR-669b-5p
- mmu-miR-1a-3p
- mmu-miR-466n-3p
- mmu-miR-1942
- mmu-miR-1187
- mmu-miR-142a-3p
- mmu-miR-669m-5p
- mmu-miR-140-5p
- mmu-miR-741-3p
- mmu-miR-30e-5p
- mmu-miR-7a-2-3p
- mmu-miR-124-3p
- mmu-miR-882
- mmu-miR-804
- mmu-miR-466e-3p
- mmu-miR-297c-5p
- mmu-miR-3089-5p
- mmu-miR-466i-3p
- mmu-miR-3095-5p
- mmu-miR-344d-3p
- mmu-miR-511-3p
- mmu-miR-466h-5p
- mmu-miR-466k
- mmu-miR-466q
- mmu-miR-758-3p
- mmu-miR-466o-3p
- mmu-miR-574-5p
- mmu-miR-1894-5p
- mmu-miR-190a-5p
- mmu-miR-466j
- mmu-miR-335-3p
- mmu-miR-466o-5p
- mmu-miR-19b-3p
- mmu-miR-466i-5p
- mmu-miR-467g
- mmu-miR-876-5p
- mmu-miR-122-5p
- mmu-miR-451a
- mmu-miR-182-5p
- mmu-miR-466c-5p
- mmu-miR-146a-5p
- mmu-let-7b-5p
- mmu-miR-362-5p
- mmu-miR-5113

microRNA set: Gastric acid secretion
